Disease: Hypergammaglobulinemia
Species: Homo sapiens
Database: Alliance of Genome Resources disease annotations
Description: An excess of GAMMA-GLOBULINS in the serum due to chronic infections or PARAPROTEINEMIAS.
Identifier: DOID:9005358
Synonyms: Hypergammaglobulinemia; Hypergammaglobulinemias; Hyperimmunoglobulinemia; Hyperimmunoglobulinemias
Parent terms: is a blood protein disease; is a Signs and Symptoms; is a Immunoproliferative Disorders
Child terms with annotated genes: mevalonic aciduria (3); immunodeficiency with hyper-IgM type 2 (1); immunodeficiency with hyper IgM type 5 (1); monoclonal gammopathy of uncertain significance (5)
Evidence codes: IAGP association of genotype and phenotype

Associated genes (2):
- AICDA (activation induced cytidine deaminase): implicated, IAGP PMID:11112359; IAGP PMID:11007475; IAGP PMID:15372234; 1 more
- CD40 (CD40 molecule): implicated, IAGP PMID:11675497

Further genes annotated to more specific terms (9):
IL1RN, NEFH, IL1A, CTLA4, CRP, TNF, MVK, UNG, MYD88
